Organism: Bos taurus
Source: Gene Ontology annotations
Aspect: cellular component
Evidence codes: IBA biological aspect of ancestor; IEA electronic annotation; ISS sequence or structural similarity

Genes annotated directly (2):
- PRKCSH: part of, ISS; IBA; IEA
- GANAB: part of, IEA

GO term: glucosidase II complex
A heterodimeric complex that catalyzes the trimming of glucose residues from N-linked core glycans on newly synthesized glycoproteins.
Identifier: GO:0017177
Parent terms: is a endoplasmic reticulum protein-containing complex; is a glucosidase complex
